Organism: Xenopus tropicalis
Source: Alliance of Genome Resources disease annotations
Evidence codes: IEA electronic annotation

Associated genes (5):
- ace (angiotensin I converting enzyme): marker via orthology, IEA based on ACE (Hsa) | implicated via orthology, IEA based on Ace (Rno)
- adrb1 (adrenoceptor beta 1): implicated via orthology, IEA based on ADRB1 (Hsa)
- mthfr (methylenetetrahydrofolate reductase (NAD(P)H)): implicated via orthology, IEA based on MTHFR (Hsa)
- ace2 (angiotensin converting enzyme 2): marker via orthology, IEA based on ACE2 (Hsa)
- ptgds (prostaglandin D2 synthase): marker via orthology, IEA based on PTGDS (Hsa)

Disease: nephrosclerosis
Hardening of the KIDNEY due to infiltration by fibrous connective tissue (FIBROSIS), usually caused by renovascular diseases or chronic HYPERTENSION. Nephrosclerosis leads to renal ISCHEMIA.
Identifier: DOID:11664
Synonyms: Nephroscleroses; renal sclerosis
Parent terms: is a renal hypertension; is a kidney disease
